# pyrimidine nucleotide catabolic process

Organism: Homo sapiens
Source: Harmonizome dataset GO Biological Process Annotations 2015
Set type: biological process

The chemical reactions and pathways resulting in the breakdown of a pyrimidine nucleotide, a compound consisting of nucleoside (a pyrimidine base linked to a deoxyribose or ribose sugar) esterified with a phosphate group at either the 3' or 5'-hydroxyl group of the sugar. (Gene Ontology, GO_0006244)

Genes (9):
DUT, ENTPD4, MBD4, NT5C, NT5M, NTHL1, SMUG1, TDG, UNG

Link: http://amigo.geneontology.org/amigo/term/GO:0006244
